GO term: 3'-phospho-5'-adenylyl sulfate transmembrane transport
Species: Drosophila melanogaster
Database: Gene Ontology annotations
Description: The process in which 3'-phospho-5'-adenylyl sulfate is transported across a membrane.
Identifier: GO:1902559
Synonyms: 3'-phosphoadenosine 5'-phosphosulfate transmembrane transport
Parent terms: is a 3'-phosphoadenosine 5'-phosphosulfate transport; is a purine-containing compound transmembrane transport; is a nucleotide transmembrane transport
Aspect: biological process
Evidence codes: IEA electronic annotation

Genes annotated directly (2):
- Papst2 (PAPS transporter 2): involved in, IEA
- sll (slalom): involved in, IEA
